Organism: Macaca mulatta
Source: Gene Ontology annotations
Aspect: biological process
Evidence codes: IEA electronic annotation

Genes annotated directly (1):
- MROH1 (maestro heat like repeat family member 1): involved in, IEA

GO term: lysosome fission
The process by which lysosomes undergo budding and fission to maintain their steady-state number, shape, size, composition and function, and to accomplish regeneration.
Identifier: GO:0170064
Parent terms: is a organelle fission
